# FAM43B

Organism: Homo sapiens
Source: miEAA, miRTarBase mature

microRNAs (13):
hsa-miR-324-5p, hsa-miR-4279, hsa-miR-4287, hsa-miR-4635, hsa-miR-4685-3p, hsa-miR-4738-3p, hsa-miR-4753-3p, hsa-miR-5088-3p, hsa-miR-510-3p, hsa-miR-526b-5p, hsa-miR-6749-3p, hsa-miR-6809-3p, hsa-miR-942-5p
